# TG(14:0/22:6(4Z,7Z,10Z,13Z,16Z,19Z)/22:5(7Z,10Z,13Z,16Z,19Z))

Organism: Homo sapiens
Source: Harmonizome dataset HMDB Metabolites of Enzymes
Set type: metabolite
Association: protein-metabolite associations by manual literature curation
Measurement: association by literature curation

Genes (34):
APOA1, APOA4, APOA5, APOB, APOC3, APOE, CD36, CEL, CES1, CETP, CPT1A, CPT1B, CPT2, DGAT1, DGAT2, LIPA, LIPC, LIPE, LIPF, LIPG, LPL, MGLL, MOGAT1, MOGAT2, MOGAT3,
MTTP, P4HB, PLB1, PNLIP, PNLIPRP1, PNLIPRP2, PNPLA3, PNPLA4, SLC27A1

Link: http://www.hmdb.ca/metabolites/HMDB42928
